GO term: thiamine diphosphate metabolic process
Species: Danio rerio
Database: Gene Ontology annotations
Description: The chemical reactions and pathways involving thiamine diphosphate, a derivative of thiamine (vitamin B1) which acts as a coenzyme in a range of processes including the Krebs cycle.
Identifier: GO:0042357
Synonyms: thiamin diphosphate metabolic process; thiamin diphosphate metabolism; thiamin pyrophosphate metabolic process; thiamin pyrophosphate metabolism; thiamine diphosphate metabolism; thiamine pyrophosphate metabolic process
Parent terms: is a organophosphate metabolic process; is a thiamine-containing compound metabolic process
Aspect: biological process
Evidence codes: IBA biological aspect of ancestor

Genes annotated directly (1):
- si:dkey-191c17.2 (si:dkey-191c17.2): involved in, IBA
